Organism: Rattus norvegicus
Source: Gene Ontology annotations
Aspect: biological process
Evidence codes: IEA electronic annotation; IMP mutant phenotype; ISO sequence orthology

Genes annotated directly (2):
- Acacb (acetyl-CoA carboxylase beta): involved in, IMP PMID:31709908
- Bmp10 (bone morphogenetic protein 10): involved in, IEA; ISO

Further genes annotated to more specific terms (13):
Ppp3ca, Mir208a, Mir199a2, Mir106a, Smad3, Atp2b4, Trpc3, Lmna, Pparg, Foxo1, Mir17, Mlip, Errfi1

GO term: regulation of cardiac muscle hypertrophy in response to stress
Any process that modulates the frequency, rate or extent of cardiac muscle hypertrophy in response to stress.
Identifier: GO:1903242
Parent terms: is a regulation of cardiac muscle hypertrophy; is a regulation of cardiac muscle adaptation; is a regulation of response to stress
Regulates: regulates cardiac muscle hypertrophy in response to stress
Child terms with annotated genes: negative regulation of cardiac muscle hypertrophy in response to stress (7); positive regulation of cardiac muscle hypertrophy in response to stress (6)
